GO term: deoxycytidine kinase activity
Species: Danio rerio
Database: Gene Ontology annotations
Description: Catalysis of the reaction: NTP + deoxycytidine = NDP + CMP.
Identifier: GO:0004137
Parent terms: is a deoxynucleoside kinase activity
Aspect: molecular function
Evidence codes: IBA biological aspect of ancestor; IEA electronic annotation

Genes annotated directly (3):
- tk2 (thymidine kinase 2): enables, IEA; IBA
- dguok (deoxyguanosine kinase): enables, IBA
- dck (deoxycytidine kinase): enables, IEA
